Brain_Beier07_383genes
Homo sapiens, GeneSigDB

Supplementary Table 1. A269-MAS5 t-test 0-05 2fold_2

Tissue: Brain
Study organism: Human
Platform: affy_U133Plus2
Source paper: PMID 17483311, SuppTable11

Genes (302):
ABCA1, ABCC9, AC011899.9, AC013402.2, AC068353.1, AC090774.1, AC092661.2, ADAMDEC1, AHR, AKAP7, ALDH3A2, ALKAL2, ALOX5AP, AMDHD1, AMIGO1, ANGPTL1, ANKRD17, ANKRD20A3P, APH1B, ARHGAP24, ARHGEF7, ARL3, ASB1, ATF5, ATOH8,
AZIN2, BASP1, BCL2L2, BLOC1S2, BMP2, BORCS7, BTN2A1, BTN2A2, C18orf54, C1orf216, C9orf43, C9orf85, CACNA1A, CAMK2G, CBL, CCDC171, CCDC50, CCND1, CCNO, CD59, CD74, CD84, CDH24, CDKL1, CFLAR,
CHRNA1, CLEC3B, CLN8, CMTR1, CNNM1, COL9A3, COMMD1, CPXM1, CR392039.1, CRYGS, CSNK1G1, CTBP1, CTD-2031P19.3, CUEDC1, CYBRD1, CYP2E1, DDAH2, DGKE, DHRS7, DLG5, DNAJC5, DRAP1, DUSP3, EBP, ECD,
EIF4E3, EIF5AL1, EMC7, EPHA4, EXOC3, EXOC6B, FAM107A, FAM13A, FAM167A, FBXO6, FBXW4, FGFR3, FHDC1, FHOD3, FMOD, FNBP1, FTCD, FTH1, FUCA1, FZD6, GANC, GATM, GGT7, GIMAP1, GINS2,
GLMP, GLTP, GNA13, GPN2, GPNMB, GPR27, GPR88, GSTM1, H19, HBEGF, HDAC8, HGF, HGS, HIF1AN, HLA-DMA, HLA-DMB, HLA-DOA, HLA-DPA1, HLA-DPB1, HLA-DQA1, HLA-DQA2, HLA-DQB1, HLA-DRA, HLA-DRB1, HLA-DRB5,
HLA-DRB6, HNMT, HOXB6, HS3ST3B1, HSD17B14, IFIT5, IGFBP3, IL33, INPP1, IRF2BP2, ITPR2, KIAA0930, KIF13A, KLF7, LAMP5, LAPTM5, LMCD1, LNX1, LPIN1, LRCH2, LTB, LYSMD2, MACO1, MAD1L1, MAF,
MAFF, MALT1, MAPK9, MAPRE3, MBP, MEIS3P2, MESP1, MGLL, MIDEAS, MINDY3, MORN4, MPZL1, MRO, MRPL43, MT1P3, MTARC1, MTMR4, MYO5C, NDUFB8, NEDD4L, NELL2, NFIC, NFKBIZ, NME3, NOL4L,
NOS1, NOX4, NRARP, NRIP3, NXPE3, OBSL1, OSBPL2, OSTCP1, P2RY14, PACRG, PALS2, PARG, PAX8, PCTP, PEX13, PHOSPHO2, PID1, PIRT, PNPLA3, PPARA, PPP1R17, PPP1R3F, PPP2R2D, PROM1, PRPF6,
PRR15-DT, PSME2, PTCH1, RAB30, RABGAP1L, RALGAPA2, RAPGEF1, RDH10, RDH13, RERE, RGS9, RIOX1, RIOX2, RLBP1, RNASE4, RNF112, RNF19A, RNF7, ROBO3, RP11-284F21.7, RP11-298P3.4, RP11-340I6.1, RP11-43F13.1, RP11-673E1.3, RP11-974F13.6,
RP4-758J18.6, RP4-788L13.1, RP4-792G4.2, RPP30, RTTN, RUSC1, S100A8, SALL3, SAV1, SCAF4, SCLT1, SCLY, SELPLG, SEMA4F, SERPING1, SERTAD4, SFT2D1, SFXN3, SIX1, SLC11A2, SLCO4A1, SLITRK1, SLX9, SNRK, SNX21,
SOCS6, SOS2, SPON2, SPTBN2, SRF, SSBP2, SSH1, ST18, ST6GALNAC4, STOML1, STS, SUGT1, SUPT3H, SV2C, SYNE3, SYNJ2, SYNPO2, TAF8, TBC1D9B, TCEAL7, TENT5B, TFE3, TIMP2, TLE1, TLE3,
TMED3, TMEM63A, TNNI3K, TRAK2, TRAPPC2L, TREX1, TSLIG2, TSPAN15, TSPAN17, TTC4, UBE2F, USP24, USP36, VAPA, VPS18, WDR45, YIPF1, YWHAB, ZIC1, ZNF224, ZNF233, ZNF516, ZNF547, ZNF638, ZNF717,
ZNF718, ZNF83
